GO term: vitamin transmembrane transporter activity
Species: Mus musculus
Database: Gene Ontology annotations
Description: Enables the transfer of a vitamin from one side of a membrane to the other.
Identifier: GO:0090482
Parent terms: is a transmembrane transporter activity
Child terms with annotated genes: folic acid transmembrane transporter activity (3); sodium-dependent multivitamin transmembrane transporter activity (1); biotin transmembrane transporter activity (3); L-ascorbic acid transmembrane transporter activity (2); pantothenate transmembrane transporter activity (1); thiamine transmembrane transporter activity (8); ABC-type vitamin B12 transporter activity (3); riboflavin transmembrane transporter activity (6); dehydroascorbic acid transmembrane transporter activity (6); retinol transmembrane transporter activity (3)
Aspect: molecular function
Evidence codes: IEA electronic annotation; IMP mutant phenotype; ISO sequence orthology; ISS sequence or structural similarity

Genes annotated directly (2):
- Lmbrd1 (LMBR1 domain containing 1): enables, IEA; ISO PMID:27456980
- Slc5a6 (solute carrier family 5 (sodium-dependent vitamin transporter), member 6): enables, IMP PMID:23104561; ISS; IEA; ISO

Genes annotated directly: enables, IEA (4):
Gc, Slc19a1, Slc19a3, Slc19a2

Further genes annotated to more specific terms (27):
Slc52a3 Slc23a1 Rbp4 Abcg3 Slc22a1 Abcd4 Slc2a10 Slc25a19 Slc2a8 Slc52a2 Slc22a14 Stra6 Rtbdn Slc22a2 Slc47a1 Slc2a1 Slc44a4 Slc46a1 Slc27a1 Slc2a2 Stra6l Abcc1 Slc25a32 Slc2a3 Abcg2
Slc23a2 Slc47a2
